Organism: Homo sapiens
Source: Alliance of Genome Resources disease annotations
Evidence codes: IAGP association of genotype and phenotype

Associated genes (1):
- POLD3 (DNA polymerase delta 3, accessory subunit): implicated, IAGP

Disease: immunodeficiency 122
A T cell, B cell, and NK cell deficiency that is characterized by early-infantile onset of recurrent viral and bacterial infections of the respiratory tract and skin and that has material basis in homozygous mutation in the POLD3 gene on chromosome 11q13.
Identifier: DOID:0061088
Synonyms: IMD122; POLD3-RELATED DISORDER
Parent terms: is a autosomal recessive disease; is a T cell, B cell, and NK cell deficiency
